Organism: Homo sapiens
Source: Probes & Drugs

Targets (8):
- ALDH1A1 (aldehyde dehydrogenase 1 family member A1): biochemical pActivity 4.5
- FTL (ferritin light chain): biochemical pActivity 5.25
- HPGD (15-hydroxyprostaglandin dehydrogenase): biochemical pActivity 4.65
- KDM4E (lysine demethylase 4E): biochemical pActivity 4.4
- LMNA (lamin A/C): biochemical pActivity 4.45
- MCOLN3 (mucolipin TRP cation channel 3): cellular pActivity 5.59
- NLRP3 (NLR family pyrin domain containing 3): biochemical pActivity 5.29
- RORC (RAR related orphan receptor C): biochemical pActivity 4.65

Compound: WAY-643480
